nervous system disease
Caenorhabditis elegans, Alliance of Genome Resources disease annotations

A disease of anatomical entity that is located in the central nervous system or located in the peripheral nervous system.

Identifier: DOID:863
Synonyms: nervous system diseases; nervous system disorder; nervous system disorders; neurological disorder; neurological disorders; neurologic disorder
Parent terms: is a disease of anatomical entity
Child terms with annotated genes: sensory system disease (1822); alpha-methylacyl-CoA racemase deficiency (2); Norrie disease (2); intestinal pseudo-obstruction (11); neurodegenerative disease (1404); congenital nervous system abnormality (194); central nervous system disease (3114); toxic encephalopathy (145); autoimmune disease of the nervous system (138); peripheral nervous system disease (1120); Neurocutaneous Syndromes (28); Neurologic Manifestations (2505); Chronobiology Disorders (5); Nervous System Trauma (65); Nervous System Malformations (310); Nervous System Neoplasms (371)
Further genes annotated only to more specific terms: 3677
Evidence codes: IEA electronic annotation

Associated genes (64):
- nhr-36 (Nuclear hormone receptor E75): marker via orthology, IEA based on Rxra (Rno)
- lis-1 (Lissencephaly-1 homolog): implicated via orthology, IEA based on PAFAH1B1 (Hsa)
- nhr-93 (Nuclear Hormone Receptor family): marker via orthology, IEA based on Rxra (Rno)
- rbr-2 (Lysine-specific demethylase rbr-2): implicated via orthology, IEA based on KDM5C (Hsa)
- gck-1 (Germinal center kinase 1;non-specific serine/threonine protein kinase): implicated via orthology, IEA based on SPS1 (Sce)
- mre-11 (Double-strand break repair protein mre-11): implicated via orthology, IEA based on MRE11 (Hsa)
- ocr-1 (ANK_REP_REGION domain-containing protein;Ion transport domain-containing protein): implicated via orthology, IEA based on Trpv1 (Rno)
- nmr-2 (Ionotropic glutamate receptor C-terminal domain-containing protein;PBPe domain-containing protein): marker via orthology, IEA based on Grin2b (Rno)
- sex-1 (Steroid hormone receptor family member cnr14): implicated via orthology, IEA based on Pparg (Rno)
- wbp-4 (U1-type domain-containing protein): implicated via orthology, IEA based on WBP4 (Hsa)
- tkr-1 (putative G-protein coupled receptor tkr-1): implicated via orthology, IEA based on Tacr3 (Rno)
- nab-1 (Neurabin-1): implicated via orthology, IEA based on Ppp1r9a (Rno)
- nhr-116 (Nuclear receptor): marker via orthology, IEA based on Rxra (Rno)
- sta-1 (Signal transducer and activator of transcription 1): implicated via orthology, IEA based on Stat1 (Rno)
- ocr-4 (Ion transport domain-containing protein): implicated via orthology, IEA based on Trpv1 (Rno)
- nhr-141 (Nuclear Hormone Receptor family): marker via orthology, IEA based on Rxra (Rno)
- pygl-1 (Alpha-1,4 glucan phosphorylase): marker via orthology, IEA based on Pygm (Rno)
- nhr-149 (NR LBD domain-containing protein;Nuclear Hormone Receptor family): marker via orthology, IEA based on Rxra (Rno)
- osm-9 (Ion transport domain-containing protein): implicated via orthology, IEA based on Trpv1 (Rno)
- gana-1 (Alpha-galactosidase): implicated via orthology, IEA based on Gla (Rno)
- nhr-154 (Nuclear hormone receptor family member nhr-154): marker via orthology, IEA based on Rxra (Rno)
- emb-9 (Collagen alpha-1(IV) chain): implicated via orthology, IEA based on COL4A1 (Hsa)
- nhr-147 (Nuclear Hormone Receptor family): marker via orthology, IEA based on Rxra (Rno)
- C50F2.5 (Tyrosine-protein phosphatase domain-containing protein): marker via orthology, IEA based on Ptprz1 (Rno)
- F26E4.7 (FAS1 domain-containing protein): marker via orthology, IEA based on Postn (Rno)
- ccb-1 (Guanylate kinase/L-type calcium channel beta subunit domain-containing protein): marker via orthology, IEA based on Cacnb2 (Rno), Cacnb3 (Rno)
- nhr-221 (Nuclear Hormone Receptor family): marker via orthology, IEA based on Rxra (Rno)
- mel-11 (cGMP-dependent protein kinase interacting domain-containing protein): implicated via orthology, IEA based on PPP1R12A (Hsa)
- nhr-173 (Nuclear receptor): marker via orthology, IEA based on Rxra (Rno)
- ser-4 (G-protein coupled receptors family 1 profile domain-containing protein): implicated via orthology, IEA based on Htr1b (Rno)
- ifa-3 (Intermediate filament protein ifa-3): marker via orthology, IEA based on Nefh (Rno)
- npr-24 (G-protein coupled receptors family 1 profile domain-containing protein): implicated via orthology, IEA based on Oprd1 (Rno), Oprm1 (Rno)
- nhr-168 (Nuclear Hormone Receptor family): marker via orthology, IEA based on Rxra (Rno)
- abts-1 (Anion exchange protein): implicated via orthology, IEA based on SLC4A10 (Hsa)
- alh-13 (Glutamate 5-kinase): implicated via orthology, IEA based on ALDH18A1 (Hsa)
- nhr-152 (Nuclear Hormone Receptor family): marker via orthology, IEA based on Rxra (Rno)
- tkr-2 (G-protein coupled receptors family 1 profile domain-containing protein): implicated via orthology, IEA based on Tacr1 (Rno), Tacr2 (Rno), Tacr3 (Rno)
- egl-4 (cGMP-dependent protein kinase;cGMP-dependent protein kinase egl-4): marker via orthology, IEA based on Prkg1 (Rno)
- ifa-1 (Intermediate filament protein A;Intermediate filament protein ifa-1): marker via orthology, IEA based on Nefh (Rno)
- let-60 (Ras protein let-60): implicated via orthology, IEA based on NRAS (Hsa)
- ser-1 (G-protein coupled receptors family 1 profile domain-containing protein): implicated via orthology, IEA based on Htr2c (Rno)
- nhr-209 (Nuclear hormone receptor family member nhr-209): marker via orthology, IEA based on Rxra (Rno)
- nhr-129 (Nuclear Hormone Receptor family): marker via orthology, IEA based on Rxra (Rno)
- nhr-148 (Nuclear Hormone Receptor family): marker via orthology, IEA based on Rxra (Rno)
- unc-104 (Kinesin-like protein unc-104): implicated via orthology, IEA based on unc-104 (Dme)
- zag-1 (Zinc finger E-box-binding homeobox protein zag-1): implicated via orthology, IEA based on Zeb2 (Rno)
- dhc-1 (Dynein heavy chain, cytoplasmic): implicated via orthology, IEA based on Dhc64C (Dme)
- zoo-1 (Tight junction protein ZO-1): marker via orthology, IEA based on Tjp1 (Rno)
- ntc-1 (Nematocin): implicated via orthology, IEA based on Oxt (Rno)
- atg-7 (Ubiquitin-like modifier-activating enzyme ATG7): implicated via orthology, IEA based on ATG7 (Sce)
- T04A8.7 (1,4-alpha-glucan branching enzyme): implicated via orthology, IEA based on GBE1 (Hsa)
- tol-1 (TIR domain-containing protein): implicated via orthology, IEA based on Tlr4 (Rno)
- ckr-1 (G-protein coupled receptors family 1 profile domain-containing protein): implicated via orthology, IEA based on Cckbr (Rno)
- acn-1 (Inactive angiotensin-converting enzyme-related protein): implicated via orthology, IEA based on Ace (Rno)
- clh-6 (Chloride channel protein): marker via orthology, IEA based on Clcn7 (Rno)
- nhr-208 (Nuclear Hormone Receptor family): marker via orthology, IEA based on Rxra (Rno)
- prps-1 (ribose-phosphate diphosphokinase): implicated via orthology, IEA based on PRPS1 (Hsa)
- nhr-60 (Nuclear hormone receptor family member nhr-60): marker via orthology, IEA based on Rxra (Rno)
- nhr-136 (Nuclear hormone receptor family member nhr-136;Nuclear receptor domain-containing protein): marker via orthology, IEA based on Rxra (Rno)
- trpa-1 (Ion transport domain-containing protein;Transient receptor potential cation channel subfamily A member 1 homolog): implicated via orthology, IEA based on Trpa1 (Rno)
- nhr-207 (Nuclear receptor): marker via orthology, IEA based on Rxra (Rno)
- nhr-206 (Nuclear receptor): marker via orthology, IEA based on Rxra (Rno)
- eat-6 (Sodium/potassium-transporting ATPase subunit alpha): implicated via orthology, IEA based on Atpα (Dme)
- ckr-2 (G-protein coupled receptors family 1 profile domain-containing protein): implicated via orthology, IEA based on Cckbr (Rno)
